Organism: Danio rerio
Source: FishEnrichr library GO Biological Process GeneRIF
Set type: genes linked to the term through PubMed papers that mention both

Genes (11):
ctbp1, clrn1, slit1a, get1, col4a5, actl6a, cplx2a, nos1, 192346, ctbp2l, LOC100149700

Gene list: synapse assembly (GO:0007416)
